Gene group: Serum/glucocorticoid regulated kinase family (SGK)
Species: Homo sapiens
Database: HGNC gene groups
Description: The serum and glucocorticoid kinase (SGK) family of serine/threonine kinases consists of three isoforms, SGK1, SGK2 and SGK3. This family of kinases is highly homologous to the AKT kinase family, sharing similar upstream activators and downstream targets. SGKs have been implicated in the regulation of cell growth, proliferation, survival and migration: cellular processes that are dysregulated in cancer. References: PMID:20919962.
Identifier: HGNC group 3485
Parent terms: subgroup of AGC family kinases

Members (3):
- SGK3 (serum/glucocorticoid regulated kinase family member 3)
- SGK2 (serum/glucocorticoid regulated kinase 2)
- SGK1 (serum/glucocorticoid regulated kinase 1)
